Phenotype: abnormal exocytosis
Species: Mus musculus
Database: Mouse Genome Informatics, Mammalian Phenotype annotations of single-gene genotypes
Description: any anomaly in the process of secretion by a cell that results in the release of intracellular molecules (e.g. hormones, matrix proteins) contained within a membrane-bounded vesicle
Identifier: MP:0020848
Parent terms: is a abnormal vesicle-mediated transport
Child terms with annotated genes: abnormal mast cell degranulation (32); abnormal NK cell degranulation (5); abnormal synaptic vesicle exocytosis (7)

Genes whose perturbation gives this phenotype (3):
- Litaf (LPS-induced TN factor): Litaf<tm1.1Cwc>/Litaf<tm1.1Cwc> PMID:23576546; Litaf<tm1.1Cwc>/Litaf<+> PMID:23576546; Litaf<tm1.2Cwc>/Litaf<tm1.2Cwc> PMID:23576546
- Mirc33: Mirc33<em1Smoc>/Mirc33<em1Smoc> PMID:34135859
- Slc12a2 (solute carrier family 12, member 2): Slc12a2<em1Dlp>/Slc12a2<+> PMID:31655271; Slc12a2<em1Dlp>/Slc12a2<em1Dlp> PMID:31655271

Further genes annotated to more specific terms (44):
- Gab2 (growth factor receptor bound protein 2-associated protein 2)
- Elovl4 (ELOVL fatty acid elongase 4)
- Col17a1 (collagen, type XVII, alpha 1)
- Rhoh (ras homolog family member H)
- Mir142 (microRNA 142)
- Stxbp2 (syntaxin binding protein 2)
- Pak1 (p21 (RAC1) activated kinase 1)
- Lilrb4a (leukocyte immunoglobulin-like receptor, subfamily B, member 4A)
- Ip6k1 (inositol hexaphosphate kinase 1)
- Stat1 (signal transducer and activator of transcription 1)
- Clrn1 (clarin 1)
- Ppfia3 (protein tyrosine phosphatase, receptor type, f polypeptide (PTPRF), interacting protein (liprin), alpha 3)
- Prf1 (perforin 1 (pore forming protein))
- Ptgds (prostaglandin D2 synthase (brain))
- Pla2g4a (phospholipase A2, group IVA (cytosolic, calcium-dependent))
- Mrgprb2 (MAS-related GPR, member B2)
- Adora3 (adenosine A3 receptor)
- Stim1 (stromal interaction molecule 1)
- Spred1 (sprouty protein with EVH-1 domain 1, related sequence)
- Gfi1 (growth factor independent 1 transcription repressor)
- Lat2 (linker for activation of T cells family, member 2)
- Trib3 (tribbles pseudokinase 3)
- Slc9a9 (solute carrier family 9 (sodium/hydrogen exchanger), member 9)
- Stx3 (syntaxin 3)
- Stx11 (syntaxin 11)
- Milr1 (mast cell immunoglobulin like receptor 1)
- Dusp1 (dual specificity phosphatase 1)
- Ccr3 (C-C motif chemokine receptor 3)
- Setd1a (SET domain containing 1A)
- Kit (Kit proto-oncogene receptor tyrosine kinase)
- Fcgr3 (Fc receptor, IgG, low affinity III)
- Vamp8 (vesicle-associated membrane protein 8)
- Mmp24 (matrix metallopeptidase 24)
- Coro1a (coronin, actin binding protein 1A)
- Pla2g3 (phospholipase A2, group III)
- Nf1 (neurofibromin 1)
- Orai2 (ORAI calcium release-activated calcium modulator 2)
- Ptprc (protein tyrosine phosphatase receptor type C)
- Col13a1 (collagen, type XIII, alpha 1)
- Rab27a (RAB27A, member RAS oncogene family)
- Ptgdr (prostaglandin D receptor)
- Ndst2 (N-deacetylase/N-sulfotransferase (heparan glucosaminyl) 2)
- Inpp5d (inositol polyphosphate-5-phosphatase D)
- Ormdl3 (ORM1-like 3 (S. cerevisiae))
